Gene list: mitotic cell cycle arrest (GO:0071850)
Species: Danio rerio
Database: FishEnrichr library GO Biological Process GeneRIF Predicted zscore
Set type: genes predicted for the term from their co-expression with genes already linked to it

Genes (117):
ahctf1, ajuba, anln, aspm, asz1, aurka, aurkb, avd, axin1, bmb, bmp15, brca2, buc, ca15b, cad, caprin2, ccnb1, ccnb2, ccne1, cdc25b, cdh1, cdk1, cdk2, cdt1, cenpw,
cep72, chd8, cnot8, cnp, ctcf, ctnna1, ctsba, cyp11a1.1, ddx27, ddx39ab, desi2, dnmt1, dtl, dvl2, elavl1a, elavl2, epcam, esco2, ezh2, fbl, fgfr1a, gdf3, gdf9, gspt1l, hcfc1a,
hdac1, hells, hmmr, ippk, irag2, jmjd6, kif11, llgl1, lmo7b, lnx2b, micall2a, micall2b, mid1ip1l, mkks, myh9a, mylipa, nanog, ncapd2, ncaph, nucleolin, nusap1, ofd1, pak4, pard6gb, pcna,
pip5k1aa, piwil2, plk1, pou5f3, prim1, prmt6, prpf8, rac1a, racgap1, rad21a, rarab, rbpja, ror2, ruvbl1, ruvbl2, ryk, sae1, sall4, sass6, selenoh, slc16a3b, slc25a25a, slc2a10, smad5, smarca4a,
smyd5, snai1a, snu13b, sox11b, sox19b, ssrp1a, tbp, tmprss4a, tnpo2a, top2a, tor1, ttk, uhrf1, unga, utp25, vangl2, wee1
